Organism: Caenorhabditis elegans
Source: WormEnrichr library Coexpression Predicted GO Biological Process 2018
Set type: genes predicted for the term from their co-expression with genes already linked to it

Genes (200):
F56B3.11, pro-1, mrpl-16, rpl-9, rps-27A, set-29, W09C5.1, lpd-6, msh-5, fkb-6, dkc-1, bop-1, K10C3.5, mac-1, mrps-9, rpl-26, rplp-0, hpo-29, nud-1, parn-1, htp-3, F55F8.3, lars-1, C43E11.9, hip-1,
cdkr-3, rha-2, mtrf-1L, oxy-4, rpl-11.2, rps-20, nobh-1, rps-9, rps-3, rps-4, vars-1, puf-12, rpom-1, umps-1, thoc-2, nsun-1, ears-1, jmjd-1.2, eef-2, rpl-13A, gldi-11, mrps-16, nsun-2, rpl-36, rpl-17,
F46B6.6, rps-5, C47G2.3, rps-19, dis-3, rde-1, rbd-1, rpl-38, hmgs-1, F29A7.6, F53E10.6, T22H9.1, K12H4.3, eri-3, rps-21, fars-3, rpl-11.1, sec-61.B, spd-1, K05C4.5, gfm-1, mtm-1, rpl-22, arx-5, adss-1,
cps-6, Y53G8AR.8, ife-5, Y54E10A.11, eif-6, rps-27, R05D3.12, gcn-1, aatf-1, dars-1, rsl-24D1, daf-31, znf-593, dnj-10, iars-1, aars-1, nrde-2, rpl-29, nol-53, rpl-35, ddp-1, ZK1127.5, pro-2, aak-1, rrf-2,
byn-1, pars-1, F52C12.6, mrps-18B, C16A3.6, rpl-34, T23D8.3, nsun-5, Y52B11A.10, emb-30, mrps-15, rpl-10L, pus-1, Y45F10D.7, nol-6, rrsr-1, gmps-1, abcf-3, znfx-1, yars-1, scpl-4, emg-1, nrde-1, rpl-24, prdx-6,
mcat-1, Y48B6A.13, tars-1, F46F11.1, rpl-31, elpc-1, rrp-1, fbf-2, ubq-2, mrps-7, rps-7, C18A3.3, F52C6.3, rpl-23A.2, tomm-40, rpl-14, Y119D3B.12, rpl-3, cars-1, rack-1, gop-1, lpd-7, smgl-1, xnp-1, qars-1,
rps-10, gldi-1, eif-3.B, timm-23, rps-15, hsp-90, xrn-2, smg-8, C25G4.2, Y53C12B.1, toe-1, rpl-8, gtf-2H4, R12E2.13, nath-10, rpl-5, smg-3, drr-2, riok-2, ife-1, tut-1, nol-14, F52C12.2, rpl-6, catp-6,
iars-2, him-6, tag-151, rpl-10a, lars-2, nst-1, polq-1, nog-1, pyp-1, tufm-1, rpc-25, ZK1127.4, rpl-15, mppb-1, romo-1, ddb-1, rps-14, dog-1, prde-1, cox-15, mrpl-39, cri-3, rps-16, Y61A9LA.10, mars-1

Set: maturation of LSU-rRNA from tricistronic rRNA transcript (SSU-rRNA, 5.8S rRNA, LSU-rRNA) (GO:0000463)
